Organism: Sus scrofa
Source: Gene Ontology annotations
Aspect: biological process
Evidence codes: IBA biological aspect of ancestor; IEA electronic annotation; ISS sequence or structural similarity

Genes annotated directly (8):
- HSP90AA1 (heat shock protein 90 alpha family class A member 1): involved in, ISS
- STING1 (stimulator of interferon response cGAMP interactor 1): involved in, IEA; ISS; IBA
- MNDA (myeloid cell nuclear differentiation antigen): involved in, IEA; IBA
- ZCCHC3 (zinc finger CCHC-type containing 3): involved in, IEA; IBA
- IKBKE (inhibitor of nuclear factor kappa B kinase subunit epsilon): involved in, IBA
- CGAS (cyclic GMP-AMP synthase): involved in, ISS; IBA; IEA
- A0A286ZSP8: involved in, IEA; IBA
- TBK1 (TANK binding kinase 1): involved in, IBA; IEA

Genes annotated directly: involved in, IEA (16):
- TLR9 (toll like receptor 9)
- MAVS (mitochondrial antiviral signaling protein)
- PRKDC (protein kinase, DNA-activated, catalytic subunit)
- SFPQ (splicing factor proline and glutamine rich)
- PSPC1 (paraspeckle component 1)
- HEXIM1 (HEXIM P-TEFb complex subunit 1)
- ZNFX1 (zinc finger NFX1-type containing 1)
- TLR7 (toll like receptor 7)
- RBM14 (RNA binding motif protein 14)
- NONO (non-POU domain containing octamer binding)
- XRCC5 (X-ray repair cross complementing 5)
- CASP6 (caspase 6)
- SIN3A (SIN3 transcription regulator family member A)
- TOMM70 (translocase of outer mitochondrial membrane 70)
- PYCARD (PYD and CARD domain containing)
- XRCC6 (X-ray repair cross complementing 6)

Further genes annotated to more specific terms (77):
ALPK1, AP3B1, BECN1, CCDC92, CD274, CHADL, CHUK, CLEC7A, CLPB, DDX3X, DDX41, DHX58, HAVCR2, HMGB1, HSPD1, IFIH1, INAVA, IPO5, IRAK1, IRAK2, IRAK4, IRF3, IRF5, KLRD1, LACC1,
LBP, LOC100519314, LOC100523789, LOC106507518, LRRC19, LY96, MAPKAPK2, MAPKAPK3, MBL2, MYD88, NFKBIA, NFKBIZ, NLRP6, NMI, NR1H4, OAS1, OTULIN, PHB1, PIK3AP1, PLCG2, PRKCE, RAB11FIP2, RELA, RIGI, RIPK2,
RNF135, RNF34, RPS6KA3, S100A14, SCIMP, SYK, TICAM1, TICAM2, TIFA, TIFAB, TIRAP, TLR1, TLR10, TLR2, TLR3, TLR4, TLR5, TLR6, TLR8, TNIP2, TNIP3, TRAF3IP3, TRAF6, TRIM25, TYROBP,
UNC93B1, XIAP

GO term: activation of innate immune response
Any process that initiates an innate immune response. Innate immune responses are defense responses mediated by germline encoded components that directly recognize components of potential pathogens. Examples of this process include activation of the hypersensitive response of Arabidopsis thaliana and activation of any NOD or TLR signaling pathway in vertebrate species.
Identifier: GO:0002218
Parent terms: is a activation of immune response; is a positive regulation of innate immune response
Child terms with annotated genes: innate immune response-activating signaling pathway (83)
